Structure: uterine toroidal epithelial cell
Species: Caenorhabditis elegans
Database: WormBase anatomy annotations
Description: toroidal epithelial cell that make up the bulk of the uterus, four cells anterior and four cells posterior to the vulva.
Identifier: WBbt:0006784
Parent terms: is a hermaphrodite somatic gonadal cell; is a syncytium; is a uterine epithelial cell; part of uterus
Child terms with annotated genes: ut1 (204); ut2 (205); ut3 (202); ut4 (400)
Further genes annotated only to more specific terms: 593

Genes expressed here (33):
- cdh-3 (Cadherin-3): WBPaper00002636
- cdk-4 (Cyclin-dependent kinase 4 homolog): WBPaper00003752
- cht-3 (Chitinase-like protein C25A8.4): WBPaper00005281
- dcar-1 (G-protein coupled receptors family 1 profile domain-containing protein): WBPaper00040441
- erm-1 (Moesin/ezrin/radixin homolog 1): WBPaper00045219
- gap-3 (Ras-GAP domain-containing protein;SH2 domain-containing protein): partial, WBPaper00032198
- gem-4 (Nicotinic receptor-associated protein 1): WBPaper00006177
- ifb-1 (Intermediate filament protein ifb-1): WBPaper00006428
- itr-1 (Inositol 1,4,5-trisphosphate receptor itr-1): WBPaper00004568
- kal-1 (WAP-type 'four-disulfide core): WBPaper00005236
- ldb-1 (LIM domain-binding protein 1;LIM interaction domain-containing protein): WBPaper00004360
- let-413 (PDZ domain-containing protein;Protein Scribble homolog let-413): WBPaper00004214
- lim-6 (LIM/homeobox protein lim-6): WBPaper00003509
- lin-11 (Protein lin-11): WBPaper00004906 | uncertain, WBPaper00005954
- lin-26 (Transcription factor lin-26): WBPaper00002551; WBPaper00003169
- lis-1 (Lissencephaly-1 homolog): WBPaper00004895
- mek-1 (Dual specificity mitogen-activated protein kinase kinase mek-1): WBPaper00004381
- nex-1 (Annexin): WBPaper00002424
- nhr-40 (Nuclear hormone receptor family member nhr-40): WBPaper00028428
- nhr-69 (Nuclear hormone receptor family member nhr-69): WBPaper00006412
- octr-1 (G-protein coupled receptors family 1 profile domain-containing protein): WBPaper00031303
- osm-9 (Ion transport domain-containing protein): WBPaper00060815 | partial, WBPaper00002930
- pha-4 (Defective pharyngeal development protein 4): partial, WBPaper00003068
- plc-3 (1-phosphatidylinositol 4,5-bisphosphate phosphodiesterase gamma plc-3): WBPaper00024307
- ser-1 (G-protein coupled receptors family 1 profile domain-containing protein): WBPaper00028900
- smo-1 (Small ubiquitin-related modifier): WBPaper00024467
- snt-1 (C2 domain-containing protein;Synaptotagmin-1): WBPaper00001750
- sqv-1 (UDP-glucuronate decarboxylase): WBPaper00005540
- sqv-4 (UDP-glucose 6-dehydrogenase): WBPaper00005541
- stim-1 (Stromal interaction molecule 1): WBPaper00028479
- sur-5 (Acetoacetyl-CoA synthetase): WBPaper00003142
- vrk-1 (Serine/threonine-protein kinase VRK1): uncertain, WBPaper00035100
- zfp-2 (Zinc finger protein zfp-2): WBPaper00029258

Genes expressed here: WBPaper00034665 (10):
tag-52 ect-2 exc-5 cgef-1 tag-77 unc-73 ced-5 dock-11 pix-1 ephx-1
